Disease: ovarian dysgenesis 3
Species: Mus musculus
Database: Alliance of Genome Resources disease annotations
Description: A 46 XX gonadal dysgenesis that has material basis in homozygous mutation in the PSMC3IP gene on chromosome 17q12-q21.
Identifier: DOID:0080495
Synonyms: ODG3
Parent terms: is a autosomal recessive disease; is a 46 XX gonadal dysgenesis
Evidence codes: IEA electronic annotation

Associated genes (1):
- Psmc3ip (proteasome (prosome, macropain) 26S subunit, ATPase 3, interacting protein): implicated via orthology, IEA based on PSMC3IP (Hsa)
